Set: GOBP_POSITIVE_REGULATION_OF_HYDROLASE_ACTIVITY
Species: Mus musculus
Database: MSigDB 2026.2.Mm, GO biological process
Description: positive regulation of hydrolase activity
Exact source: GO:0051345

Members (146):
Hpca Tsc1 Fgfr3 Dock9 Gna13 Scrib Fgfr2 Usp6nl Plin5 Camk2b Evi5 Rpl5 Rtn4r Snx18 Dab2ip Arhgef16 Ntrk1 Arhgap24 Itgb1 Ccdc125 Psenen Grhl3 Srgap2 Rgma Sgsm3
Ric1 Arhgap42 Rgs16 Rhoa S1pr1 Arhgef19 Itga2 Sh3bp1 Mmut Dennd1b Tmem106b Bmp2 Tbc1d30 Rgs14 Bcr Rgs10 Arap1 Ralgapa1 Arhgap11a Plxnb1 Rgs7 Tiam1 Rasgrp2 Apc2 Rcn3
Dock10 Arhgef5 Prelid1 Map2k1 Dennd1a Rapgef2 Gnao1 Bin1 Sema4d Tbc1d20 Icam1 Rapgef3 Tank Kalrn Ect2 Ccn1 Rgs1 Mtss2 Sfrp2 Nf1 Chp2 Ezh2 Rgp1 Lmf1 Coro1c
Adcyap1 Crk Myo9b Wrn Tbc1d2 Rap1gap Gm2a Zc3h15 Net1 Als2 Prtn3 Vsir Dock11 Rhoc Usp17le Rhog Ralbp1 Rgn Rapgef1 Arhgef7 Thy1 Rap1a Asap3 Ptk2b Abr
Rangap1 Akt2 Tbc1d7 Rasgrp1 Rgs6 Akirin2 Psap Prss22 Mtmr9 Snx13 Epha2 Pip5k1a Crkl Rasgrf1 Vav1 Mex3b Smad3 Nedd9 Ndel1 Syde1 Amph Dock8 S100a10 Rgs4 Iqsec3
Itga6 Arhgap35 Evi5l Pnlip Rcc2 Rab11fip2 Rack1 Fabp1 Sipa1l1 Snx9 Rgs8 Odam Ralgapa2 F2rl1 Ralgapb Bcar3 Antxr1 Pla2g5 Rap1gds1 Grn Prex1
